Organism: Drosophila melanogaster
Source: GTRD 18.06 (part 1 of 2)
Method: at least one ChIP-seq meta-cluster of the factor in the promoter, -1000 to +100 bp from the transcription start site

Bound genes (4221):
mRpS14, CG42553, Roc1a, CG10809, CG31650, CG17834, ND-MNLL, gudu, CG31368, tRNA:Ala-AGC-2-8, Taf4, NAT1, CG8067, Neos, wda, Unc50, CG7987, lncRNA:CR44103, Sws1, 14-3-3zeta, RhoBTB, Targ3, Bro, ND-B12, CG1317,
CG2887, TfIIB, CG31041, CG14339, tea, spi, Arl2, CG14341, CG11504, CG14562, asRNA:CR43463, gcl, Rev1, lncRNA:CR43496, Rpn13, CG14104, oc, mtSSB, CG3149, Orc3, uzip, Pngl, hiw, Sans, superdeath,
CG11109, ACOX1, Mcm5, CG7453, Psf1, pre-mod(mdg4)-X, Dmtn, tai, asRNA:CR45612, CG14657, CG4259, Dpm1, Gas41, AdipoR, Leash, ball, CG5828, Irp-1A, Fancl, CG14965, Arf1, Wee1, CG32428, CG17187, E(z),
Agpat1, Rcd1, GATAd, flfl, asRNA:CR43730, polybromo, Smg5, FBgn0265988, CG11714, CG31955, CG42724, Tim8, Mocs2A, Tctp, CG3894, CG3662, Ccm3, Galphao, Doa, gbb, PPP4R2r, Gapdh1, car, DCAF12, CG42260,
Tmep, vib, a10, CG42379, sofe, eEF1alpha1, Nin, PTP-ER, mago, Panx, Nse1, PIG-V, CR15345, CG8461, tex, mus81, Atg9, CG10011, Df31, CG2218, CG14767, Shc, frtz, CG10638, CG10195,
SNRPG, RpL38, CG3618, CG30159, Shawn, CCHa1-R, Alg1, CG32483, lncRNA:CR43650, ND-18, Myo61F, sli, Rb97D, CG31957, CG5913, mri, CG4502, Ku80, SelR, CG8814, CG8173, CG34293, CG14130, poe, CG10405,
mRpS16, CG7840, Snx3, Pef, mor, Ube3a, ScpX, Bet3, lin, ATPsynB, CG8728, AlaRS-m, Adsl, CG12818, Dpck, Arfip, SMSr, snoRNA:Me28S-G3255a, Rpn1, CycB3, CG3652, bys, SsRbeta, UQCR-11, srl,
Scgbeta, CG12096, pre-mod(mdg4)-AA, Clc, smg, snoRNA:291, faf, fzy, DnaJ-60, RpS18, chk, CG9784, P32, Pgm2a, CG8478, velo, CG3909, snoRNA:Psi18S-1295, asRNA:CR45925, CG8388, Iswi, Flo2, IKKepsilon, Spred, CG17343,
lncRNA:CR44299, FBgn0038639, D19A, Plap, CG2691, rdgBbeta, SCaMC, Grp170, CG30108, Cul4, CG14966, CG9626, mms4, Idi, MED19, Asx, ebo, Noc3, Rab4, Pfas, Taf12, Sce, Fsn, CG1523, scra,
CG8043, RpS27A, Axn, sky, CG33111, IntS12, FBgn0025683, CG5961, Nup93-1, SkpB, CG4036, mus304, lncRNA:CR32582, Pdk1, rgr, me31B, Dtwd2, CG15356, fwe, Ns1, Naxe, mEFTs, Rpn2, l(3)87Df, Chchd2,
FANCI, CG7202, CG4537, Wdr33, MED1, CPT2, Taldo, mRpL3, NFAT, Cox11, Sec20, CheA56a, Lmpt, B4, Snoo, CG9588, snoRNA:Me28S-U2134b, Arl6IP1, CG2767, lost, Wdr24, Nf-YA, FBgn0264751, sip3, mir-4980,
osa, JhI-21, CG13599, tinc, CG7218, CG2926, veli, Nt5a, CG2993, PolZ2, upSET, Frl, mir-303, Tango5, snoRNA:Or-CD11a, Mrgn1, Nbr, Rtf1, Atg13, eIF3k, CG11309, lmgA, spn-D, Cdc7, snoRNA:Me18S-C1096,
Mef2, dlt, CG10600, mir-4910, D, Cmpk, Mapmodulin, CG17186, Tom7, CG17019, eEF1gamma, Kyat, RagA-B, ND-13A, CG30109, RpS7, Orai, Spf30, Tim10, Ppt2, ppan, asRNA:CR44367, mod(mdg4), Hrb87F, l(3)neo43,
Tsp96F, CG8379, CG34140, rux, CG8149, lncRNA:CR45298, CG44002, Mov10, Naa60, Kpc2, Lamtor5, VhaSFD, Tgt, RpL37A, SMC3, CG5276, CG12112, Msp300, inaE, pre-mod(mdg4)-B, Patronin, lncRNA:CR44068, Efa6, CG6961, CG8312,
bun, RecQ4, ATPsyngamma, CG45089, Cdk2, Adf1, Hel89B, CG5880, Dcp-1, CG3104, CG14696, wrd, Sec61gamma, lds, Ufl1, Alms1a, RpS13, Tfb4, CG42340, mRpL13, CG7791, zpg, Rad1, CG16888, mRF1,
thr, Atx2, CG8132, Myd88, cnn, Scsalpha1, Nthl1, put, CG9114, NdufA3, Spase25, wcy, Appl, mRpL30, a6, CG5412, Ldsdh1, vsg, CG4806, Rpp20, CG6418, NKAIN, ArfGAP3, CG14435, CG13850,
CG30383, Nop56, CG32473, trx, Cyp1, xit, Irc, CG44249, MEP-1, stau, SpdS, GstE14, kermit, Boot, Drat, Vta1, CG3698, Atg3, eff, CG33090, Ndf, CG5877, CG1360, CG15535, dup,
CG2811, Arc42, CG17271, CG11537, PolQ, CG4866, tun, CR43158, CG5355, CG2698, Nuak, Nup205, Apc, CG13751, RpS20, RpS3A, UGP, Prx6a, nonC, RASSF8, CG16903, polo, MtnA, MED15, Pbp95,
CG12194, l(3)73Ah, CG6094, INPP5E, frc, sinu, Sec8, Pde9, CG4049, CG43293, Jra, blp, CG9344, Tep4, beta4GalNAcTA, CG31122, Sf3b3, Rcc1, Sap130, Afti, Tao, Spn88Eb, dgt1, Sbat, CCT2,
Tmem214, CG6761, PDCD-5, CG11523, HP1c, CG9346, MYPT-75D, CG43191, CG13192, Dph5, Mul1, CG11367, CycD, kis, kst, ttv, Pex19, Sec61alpha, Klp31E, mRpL34, lncRNA:CR43808, Det, Pex13, CG11737, PIG-B,
Atg6, Srp19, REG, PhKgamma, phr6-4, D19B, cni, Fbxo42, wge, Tango14, CG17202, m-cup, Rab5, CG3626, RPA1, FASN1, boca, MFS16, FLASH, FBgn0035707, Map205, p24-1, PIG-Z, CG45092, eIF4EHP,
Cip4, CG13609, mam, FBgn0265190, RpL3, lncRNA:CR32658, bon, CG9135, Elp5, mir-982, Pect, tra2, CG11180, CG10674, PRAS40, nxf2, Prosbeta6, Phae1, eIF2Bepsilon, su(w[a]), Dpm2, CG4297, Vml, CG10321, CG30020,
CG6726, Dronc, CG7878, CG7272, Rab23, Psa, Caf1-180, Hsc70-4, Cerk, FBgn0262511, Top1, Sym, ems, Gug, Marf1, CG10055, eIF1, CG42238, CG12121, bcn92, CG5346, Mcm2, mRpL53, CG10907, pea,
CG33116, emb, TTLL5, CG33203, btz, MrgBP, Tpr2, Akap200, Hmgs, hep, pre-mod(mdg4)-AE, EMC2A, pre-mod(mdg4)-I, salm, CG11986, mute, CG3719, Apt1, Sting, Snrk, asRNA:CR44019, Lam, TP53INP, CG12909, Echs1,
l(2)34Fd, CG4338, Ptp61F, CG9166, ZnT63C, CG30467, Hers, trc, Cad87A, pch2, RhoGEF4, CG42568, ck, norpA, CG42813, Ndc80, tup, Set2, MICAL-like, Snp, RpL30, Chd3, Pax, l(3)07882, Setx,
eIF2Bdelta, CG3448, AIMP3, CG1532, Vti1a, CG7384, CG2931, FBgn0031159, CG8243, TyrRS-m, Nup37, pasi2, Eip63E, RpL7, DAAM, Rpe, CG30484, CG15514, Sou, CG6006, ThrRS, CG45069, CG14818, Polr3C, ATPsynF,
tral, snoRNA:Me28S-G3081a, P5CDh1, APP-BP1, p115, CG12155, Ltn1, Ythdc1, RNaseX25, Men-b, Uhg1, CG14995, CG14969, bocks, subdued, CG8673, CROT, Sps1, CG3386, baz, CG31460, CG2202, mars, Pmvk, Rme-8,
fdl, hpo, CG7824, hppy, Eaf6, Ncoa6, shv, idc, sncRNA:CR43603, CG10581, Cul5, CG4230, pre-mod(mdg4)-G, Uba2, CG6712, crq, RpS11, Liprin-alpha, ctp, Ccdc85, Capr, PolrMT, CG15019, Pif1B, Tomosyn,
Mpcp2, DCTN5-p25, Pcif1, vig, CG8001, Irbp18, CG8289, FBgn0029899, CG13926, PheRS-m, CG9281, CLIP-190, mRpS34, eIF3l, asRNA:CR44690, MESR6, Bap55, lncRNA:CR44762, cpx, Pli, CG9849, CG14561, Taf11, pic, Tsc1,
CG14223, CG30289, CG8765, CG2909, Diap2, Dph1, Brca2, mir-4949, Incenp, egg, Ephrin, Grip75, CG16868, Anp, Hmr, CG1965, Hsp60A, AGO2, CG16721, MED16, AP-2alpha, CG12024, CD98hc, Wsck, FBgn0263740,
Tti1, oys, CG12091, Gyf, mub, dUTPase, CG5033, p38a, PCNA, Cdk9, Xxylt, Pgd, tRNA:Trp-CCA-2-4, CG32280, twy, MED10, snoRNA:Me28S-A1666a, spn-B, Ada2b, snoRNA:Me18S-C1831, Prim2, ScsbetaA, mir-34, CG1233, osi,
CG12608, CG9062, Glyat, Tgi, bc10, Lasp, CG9205, CG43062, bin3, CG13220, CG11454, Gcn2, Nup214, Mt2, pita, CG5290, CG8187, LRP1, CG13748, Cap-D3, Elp3, CG32856, CG9154, slmb, HemK2,
crol, Coq4, CG14074, CG6788, CG7646, BtbVII, Rilpl, Lar, cyst, Cse1, mRpL35, RpS14b, CG13088, pnut, brv3, pcs, Zpr1, CG32767, CG17385, alphaSnap, CG14450, S, Art1, p53, fs(1)K10,
CG13326, CG5126, snoRNA:Me28S-U2134a, Myb, CG8319, Clic, glec, Usp30, side-VII, Pitslre, DIP2, Dph3, bai, Lint-O, smo, Chro, Stat92E, Zif, CG9304, FBXO11, Tlk, eIF5, row, eco, msl-2,
qkr54B, Atox1, CG3061, janA, HP5, CG10413, Miro, pit, Ets97D, CG5500, dlp, lncRNA:CR43242, CG6583, sncRNA:204, CG31922, bsd, ken, betaCOP, GatB, CG5116, Nipsnap, Zdhhc8, CG17145, Alg2, CG7692,
sowah, CG42380, CG42497, thoc5, Nct, CG9902, Srp54k, spas, SAK, tzn, Rtel1, CG7997, CG9801, fs(1)Yb, CG3436, Mkk4, tko, CDK2AP1, Bruce, OstDelta, Esyt2, FBgn0264816, PolZ1, dmrt93B, dj-1beta,
CG4619, PrBP, lic, CG1677, CG9147, PICK1, EDTP, CG33672, disp, Gp93, Cdc45, Abd-B, CG32262, GCS2beta, Svip, wapl, CG18343, CG3223, Nap1, Pgam5, mask, Mpp6, Pop2, ttm50, Jarid2,
RtcB, g, ea, CG3281, Vamp7, Nup153, CG10470, eas, lncRNA:CR45267, COX7C, Nf-YC, Tailor, U3-55K, C3G, yrt, CG8152, chm, CG3760, Mcm6, mRpL17, CG42740, Ipk1, Moca-cyp, Su(var)2-HP2, kibra,
CG32679, Cortactin, Calr, CG9426, Gmap, Vps16A, Su(dx), nes, eIF4A, CG12182, CASK, lncRNA:CR44392, arx, CG9330, ap, CG6420, Tbc1d22, Cdc27, Atg16, l(3)psg2, CG13430, Polr1E, snoRNA:Dek-a, CG42372, Uba5,
senju, CG32448, CG8191, Atg18b, RhoGAP15B, CG14710, CG5131, CG12299, mRpL16, CG10543, lncRNA:CR44784, Dus1, Pex16, CG3847, CG11658, CG18170, Vps4, CG10681, slim, CG15237, snoRNA:Psi28S-3308, PCNA2, Nopp140, CG6805, noi,
CG7728, spen, ave, Tim23, ADD1, Droj2, pzg, FBgn0266452, Lrp4, CaMKII, sicily, Rip11, Rab11, dgrn, cyr, hyx, CG5555, UQCR-C2, NP15.6, lncRNA:CR46126, Taf9, CG11052, CHMP2B, Hsp110, CG33995,
Coa7, CG14837, CG6230, CG6693, CG12929, Hmgcr, FBgn0259704, Eip75B, nero, CG2852, LSm7, bsf, ZnT86D, CG5569, Ada, CG1529, ATPsynG, CG9150, Secp43, Prosbeta3, Dlip3, FBgn0033465, Dg, ifc, mIF2,
so, rho-4, CG31064, Drgx, CG17249, schlank, CG3253, Rae1, larp, CG46311, CG16972, GstO2, Prp39, RpL11, FBgn0015393, lncRNA:CR32368, CG8230, Upf1, FucTB, CG13344, galla-1, Ctu2, CG3556, CG6984, pAbp,
CG14322, rhea, tgo, lectin-22C, asRNA:CR44368, BicD, CG3008, NtR, Prosalpha6, Rtc1, CG7655, heix, Nop10, eIF2A, kud, Vha26, MAN1, Cdc50, FBgn0033356, ric8a, pds5, RpS8, CG12974, CG11655, Muc12Ea,
Pur-alpha, Gprk2, CG11089, CG5339, snRNP-U1-C, E2f2, CCT3, Dgkepsilon, CG12107, CG6962, trem, Klp64D, Lrr47, Hrb98DE, Pus7, CG8892, CG43739, Aldh-III, cad, puml, CG12010, Sema1a, CG9795, Src64B, Aprt,
Fur1, CG31998, Socs36E, aft, CG12099, CkIalpha, CG4282, Ssl1, sei, pre-mod(mdg4)-E, Hsc70-5, SdhD, CG13955, CG31974, mim, Spg7, BuGZ, Naa30A, Sps2, Fancd2, CG9008, CG32176, CG42371, Hexim, Cubn2,
CG7071, Nmnat, fzr, TfIIS, tws, Rheb, lncRNA:CR44517, Mettl14, trbd, mRpL2, CkIIalpha-i1, CG14985, beta-Man, RpL4, DppIII, kdn, waw, CG2211, tara, AP-2mu, Act42A, CG3862, CR33319, Syx16, HP4,
Mvk, Cap-G, MESR4, mRpL40, CG11927, Dci, Slu7, CG34126, CG3625, RFeSP, HIP-R, tok, Nelf-A, Hip1, Ssu72, BORCS7, CG17002, Lhr, Srp9, TppII, Sema1b, CG1628, sut1, kz, Git,
Kcmf1, Nca, Tmhs, Rint1, CG7133, CG1620, IFT43, CG1416, RpL36, Pcmt, Arpc1, Optix, Diedel, CG8093, regucalcin, CG7914, RpL35, CG17327, Wdr81, upd2, Rfx, Snx27, Pop4, Maf1, Sec61beta,
CG11409, Rhau, imd, pre-mod(mdg4)-N, CHOp24, CG8777, Polr1A, PGAP5, Usp15-31, SCCRO3, lilli, CG2100, Dlc90F, ND-13B, CG8159, z, Nagk, CG14220, Not11, CG7215, Khc-73, Hakai, l(3)76BDm, mxt, CG8929,
Fib, M1BP, Alg7, CG10366, Hacd2, AQP, MED30, kuz, Tbc1d8-9, endos, l(1)G0020, CG9356, Trmt61, RfC3, c(2)M, Cdc6, Nse4, MRP, Rpp21, CG10959, p47, CG9577, IleRS, CG2225, Rpt1,
GLaz, RpL17, CG6833, Csp, CG5726, Hrs, RhoGAP100F, l(3)04053, tRNA:Tyr-GTA-1-7, Txl, Cnx99A, l(1)G0289, CG12848, Zwilch, CG1671, CG13398, CG5003, CG42307, CG7741, CG4622, OXA1L, mld, CG34288, Hou, CG8036,
rngo, tank, Cont, CanB2, Sik3, exd, RNaseZ, Polr2D, Drsl6, Hecw, sgg, Pabp2, Pcd, Ufc1, lncRNA:CR44032, CG15771, Tsf2, pippin, CG8032, Dolk, Phf7, Sbds, Asap, CstF64, Megf8,
Sqor, snoRNA:Or-CD11b, fs(1)N, CG8272, ena, lncRNA:CR44316, Ada2a, fliI, Taf6, dod, Fit1, CG6654, dome, lncRNA:CR45474, pico, CG11007, TTLL4A, spt4, Map60, aurA, GstS1, CG9018, CG3902, CG13671, Dd,
mrva, mRpL11, ckn, CG15891, Gint3, CG12219, pre-mod(mdg4)-Y, CG12702, mRpL42, tRNA:Tyr-GTA-1-8, Pomp, CG9663, Rpn6, if, Glys, Dph4, CG2182, GAPcenA, CG1647, CG2076, unc-4, CG13560, Buffy, Tes, Pdhb,
uncNacbeta, CG3631, Syx6, Argp, asRNA:CR43425, CG18809, CG14244, CG6574, CG7029, prel, GlcT, ncd, btd, eEF5, krimp, cav, CG11777, Rab27, SCAR, Rel, Bap170, RpS28a, CG5532, mRpS11, CG30015,
wls, snRNP-U1-70K, FBgn0284250, CG32187, Cdep, FBgn0010812, MagR, WRNexo, CG5180, CG8788, ScsbetaG, Ubr3, CG15877, Lamtor4, CG13625, CG12883, ND-AGGG, CG13917, CG31759, CG41128, CstF50, CG11362, CG6607, CG11779, CG17683,
grsm, und, nsl1, Dim1, CG13970, Mical, Lrrk, heph, Srp54, oaf, msl-3, CG12128, Hmbs, SCAP, mir-3643, Dpm3, Jon65Ai, CG5013, Nop60B, Mbs, Pih1D1, CG7744, wrm1, PI31, CG8834,
mei-P22, Exd2, dre4, sno, Gfat2, RpS27, Eno, lva, CycB, CG15743, Claspin, Rad60, CG18048, CG1764, Arts, CG13630, Dll, EMC2B, MTF-1, Srp68, CG2924, wmd, sd, CG44000, ATP7,
Mgat3, Rrp42, ewg, CG10283, Cdc42, UQCR-6.4, Cirl, CG2991, Prx2, ECSIT, Pka-R1, CG17764, Rsf1, Evi5, CG4360, CG3609, lncRNA:CR44417, SMC2, Syngr, CG30379, JMJD6, Rok, Ran, lncRNA:CR45463, pre-mod(mdg4)-W,
YL-1, Atg5, CG9427, Vps51, CG11414, CG18213, Sec23, porin, Acf, pgc, jumu, Prosbeta5, snf, ERp60, Tnpo-SR, N, CG9727, Dok, RecQ5, l(3)05822, rump, COX6B, Mccc2, FIG4, CG2790,
Ttc19, MED9, CG14252, mib1, mRpL52, siz, Ski6, kcc, lncRNA:CR46085, Nep7, CG17141, Rif1, fmt, msi, Mppe, CG9643, CG7601, CG5800, CG7789, CG18428, CG42488, Kdm5, CG17746, Cds, mldr,
asRNA:CR45009, dia, mRpL48, CG17078, step, hang, CG3420, mio, lncRNA:CR43130, Gk2, Pop1, Rubicon, AMPdeam, Meics, Msh6, Dek, CG40228, Prosalpha3, lace, asRNA:CR45874, CG7483, CG14630, CG11857, PAN3, PIG-N,
CIAPIN1, Med, plx, CG4238, Tudor-SN, Gle1, CG2921, FBgn0265434, Fs(2)Ket, aus, AP-2sigma, Pmi, B52, puc, Cks30A, CG3277, ssp2, tant, mus101, Su(H), CG42526, tay, CG11596, CG5674, SLIRP2,
FoxK, CG3702, Karybeta3, COX5B, CG31141, CG11127, lark, Ptp52F, ND-PDSW, Ntf-2, CG5273, Ptx1, Uxs, spag, COX7A, bug, CG15601, cn, CG6665, CG6073, CG13373, CG11170, blw, Hyls1, Sgt1,
tsr, tRNA:Ser-GCT-2-4, CdGAPr, Axs, Rbcn-3B, RhoGAP19D, CG12171, Nulp1, snoRNA:Me28S-A774a, lncRNA:CR44092, CG4612, cno, CG6153, Cdk7, Usp1, Top2, DEF8, Josd, conv, pre-mod(mdg4)-P, CG30096, cmb, botv, CG18659, CNPYb,
RanBPM, BORCS6, Rga, Plekhm1, Rnp4F, CG1789, CG31021, Membrin, Ibf2, CG12012, Pnn, FBgn0014002, FBgn0259700, sdt, lncRNA:CR44763, CG31344, phr, CG30389, CG17328, VhaM9.7-c, her, Hira, CG7168, cpb, homer,
Zip88E, yps, vimar, cue, RabGGTb, ND-B14.5A, Sar1, CG32452, DPCoAC, Arp3, CG17816, JMJD7, DnaJ-H, CG8858, CG13506, mora, FBgn0036998, CG16711, NaPi-III, CG14693, c12.1, CG34203, c12.2, HPS1, CG7376,
Pp1-87B, Ssadh, CG8679, lncRNA:CR46258, CG4751, CG34396, CG17233, Srg3, CG2124, mats, CG15386, AspRS, ush, glu, Vha13, CG2126, CG3726, Adk2, CG11141, CG6951, Vha16-1, CG8993, CG12895, CaBP1, CycC,
dgt3, lncRNA:CR45187, Cp190, CG4199, HPS4, mbt, Mtch, CG15141, RpL7-like, PNPase, Pgi, Helz, Kebab, CG14043, CG11617, cos, Nelf-E, ppk29, CG10137, Csk, FBgn0264740, CG5986, ghi, P58IPK, Stip1,
Lkb1, Moe, Tbcc, CG4080, Zcchc7, CG43163, Madm, CG11125, CycT, CG10417, APC10, MRG15, trsn, Cul6, Prosalpha4, Cpr, Lipt1, sesB, hop, CG1571, unk, Rpn7, FBgn0028974, CG2321, mRpL47,
EndoGI, Prosalpha2, shi, Ubc6, EMC7, drongo, mRpS18C, CkIIalpha-i3, jvl, betaGlu, RhoGAP71E, CG11279, Kap-alpha3, EMC10, RpS10b, CG17660, Gdh, ALiX, l(1)G0320, CG5235, CG11333, mi, Ziz, Ccz1, mnb,
FBgn0267912, EMC4, unc-104, CG6686, mRpL12, CG1910, RpS15Aa, Hydr1, tRNA:Ser-GCT-1-1, RpLP2, Trs23, lncRNA:CR43958, CG1622, CG5886, BCL7-like, CG32425, hth, asRNA:CR45341, M6, stas, puf, Prosalpha5, smid, snoRNA:Psi28S-3327a, Cad86C,
Mettl3, RpL32, RpL29, lbe, RfC38, coro, Ino80, Nf1, Kat60, HtrA2, otp, CG12237, CG8460, da, RpS26, Ahcy, Snx16, HDAC6, Usp47, mir-995, Rpn8, CG32066, CG44194, CG1632, koi,
SdhBL, Pex3, RpL26, Hrb27C, FBgn0038421, Ubi-p63E, Xpc, CG11771, lncRNA:CR45212, alpha-Catr, mbc, CG3815, Ehbp1, Orcokinin, IscU, Gar1, CG3594, goe, CG42336, Crtc, sfl, CG41099, Adar, ChLD3, myo,
CG42239, hts, Creld, eIF4H1, enok, RYBP, su(sable), fl(2)d, Cbp80, lncRNA:CR43193, CG31635, T3dh, Hrd3, CG14545, CG3437, sncRNA:641, pre-mod(mdg4)-O, Spt, unc-119, CG2794, tRNA:Lys-CTT-1-5, Fatp1, CG7110, Roc2, Galphai,
Osbp, ced-6, RhoGAPp190, Atat, S6k, Pgant7, Synd, Usp10, ago, CG11723, CCT8, Noc2, Ercc1, tum, Sc2, Taf10, Papss, Larp7, AstA-R1, CG33679, CG8064, CG5510, CG8195, Dhpr, CG7275,
CG7632, lncRNA:CR44209, mtm, Mo25, CG16717, CG17598, LysRS, Etfb, Tsp97E, dpr19, mh, CG3505, Rlb1, Sara, CG45086, snoRNA:Me18S-C419, lbl, CG7148, ash1, lgs, Spn55B, CG17110, wcd, CG4615, pbl,
CG6621, CG5902, Ssdp, Lpin, Nmda1, PNKP, pon, CG7739, Ripalpha, fal, Dhc36C, Klp98A, TTLL15, Rab30, dmt, CG31789, Cul2, UQCR-C1, Ubqn, scrib, NSD, Gclc, CG44001, Cbp20, CG33170,
Klp10A, Trmt112, Nepl8, Rrp46, snoRNA:Psi28S-2949, CIA30, CG3764, Arglu1, sti, rg, Bre1, Cbl, Sac1, tyf, magu, Snx17, indra, CG1575, NC2beta, smash, RNF220, TrpRS, ras, CG34404, Rnf146,
Ubc4, snoRNA:Or-CD11c, Dp, CG9175, mRpS21, Klc, l(2)dtl, His-Psi:CR31614, Dab, CG34199, Sk2, Chrac-16, hrg, IntS1, CG7130, Blm, coil, Vps8, atl, Drp1, CG17681, CG1236, Hipk, CG3358, CG1598,
tRNA:Thr-AGT-1-4, lncRNA:CR46156, CSN8, Su(z)2, LRR, BckdhA, CG10333, Spt-I, Cyt-c-p, pen-2, Ant2, RIC-3, srw, CG10435, dor, CG7903, CG5445, CG7430, CG45085, Pfdn1, CG31381, CG11562, CG31278, Upf2, Snap24,
snoRNA:Psi28S-2626, CG13603, Cul1, pr, CG5382, atos, IKKbeta, RpS9, CG6470, FBgn0022772, wap, qm, Cypl, Nadk2, CG10383, Lis-1, crim, CG3294, CG7006, Rap1, mbf1, CG3589, bbc, CG8635, S6kII,
Uba3, Diap1, CG43317, lncRNA:CR45530, en, CG6674, Vha16-5, DnaJ-1, Lk6, FBgn0035416, CG14757, lncRNA:CR44966, l(2)SH0834, Eb1, Mondo, asf1, CG5885, Scr, Wdr37, rig, CG6479, BEAF-32, FBgn0264741, LeuRS, HisRS,
CG7523, Hyccin, Tim17b, eIF2alpha, Zfrp8, Hpf1, Alas, Cnep1r2, CG10949, PlexA, CG4554, primo-1, rut, Trax, pan, CG13692, CG7920, X11L, HINT1, pod1, Yip1d1, Got2, Tsp42Ed, Mcr, CG31229

Factor: Rrp6
